dCTP deaminase activity
Aspergillus nidulans FGSC A4, Gene Ontology annotations

Catalysis of the reaction: dCTP + H2O + H+ = dUTP + NH4+.

Identifier: GO:0008829
Parent terms: is a hydrolase activity, acting on carbon-nitrogen (but not peptide) bonds, in cyclic amidines; is a deaminase activity
Aspect: molecular function
Evidence codes: IBA biological aspect of ancestor; IEA electronic annotation

Genes annotated directly (1):
- ANIA_11124 (putative dUTPase): enables, IBA; IEA
